Relations of Homo sapiens S1PR1 in MSigDB transcription factor motif sets, through Pathway Commons

S1PR1 has its expression controlled by AR; CEBPA; FOXF2; FOXO4; GTF2A1; GTF2A2; ITGAL; JUN; MAZ; MEF2A; NFE2L1; NFE2L2; SMAD1; SRY; TCF3; ZEB1; ZHX2.